Organism: Homo sapiens
Source: ChEA3, Enrichr query co-occurrence library
Content: the 300 genes that most often appear with the factor in gene lists submitted for enrichment analysis

Co-occurring genes (298):
POU5F1, NCOA3, LIN28A, SALL4, BHLHE40, NANOG, AURKB, NR5A1, HOOK2, MYBL2, CRIPTO, SOX2, HMGA1, ZIC2, EGR1, OTX2, KIFC2, HHAT, ETV4, ZSCAN10, MYC, TINAGL1, CHEK2, FOS, PTP4A3,
MELTF, GDF15, ZFP42, GRHL2, HOOK1, KRT8, PKN1, JUNB, PLPPR3, EPCAM, DNMT3B, ESRP1, TET1, PCDH1, GBX2, FOXD3, GRB7, RCOR2, SOX9, B3GNT7, PXDN, POLR1B, FOXO1, CDKN1A, CACNA1A,
PLEC, CLDN7, ELF3, GLI2, CLDN6, APOE, ZIC3, JARID2, LEF1, DLEC1, EFNA2, DDR2, VSIG2, KRT18, L1TD1, TRIM71, MMP25, POLR1G, ESR1, SOX15, CELSR1, TGIF1, CDT1, EGR2, UTF1,
NR6A1, GATA4, FOXA3, SLC16A3, SOAT2, SPINT1, ERBB3, SLC39A4, RARG, CHD6, SEMA6A, MSX1, FZR1, VRTN, PRDM14, PRDM1, JUN, LHFPL3, EN2, SLC7A3, TEAD4, LIN28B, DDIT4, ARHGEF16, CDC6,
FOXO3, NODAL, MYCN, KLF4, PMEL, TONSL, YBX2, SOX4, GATA3, MSX2, FANCA, NR4A1, LMNA, TENT5B, ADM, IGF2, FGFR1, SMIM29, SALL1, LARGE2, CUX2, FZD9, CLDN4, HSPB1, PMAIP1,
ID3, CDH15, PPP1R16A, TFAP2C, LOXL2, MOCOS, MYB, HIC1, LHX1, SPRY4, ETV5, BCL11A, IGF2BP1, FADS1, LRIG1, NR5A2, FGFR2, EPAS1, BIRC5, ABCB1, GADD45B, CRABP1, FOSL1, PDPK1, ZBTB7B,
SOX13, MAFB, REXO2, COL18A1, GATD3, DPPA4, SMAD7, TFAP2A, GATA2, GLI1, ID2, KCNK5, KCNC3, STC2, KLF5, ADGRB1, SACK1H, CEBPD, AP1M2, FZD8, PITX2, FOSB, GATA6, POU3F1, IRF1,
LONP1, ID1, GPC4, SCRT1, RECQL4, MXI1, LCK, CASZ1, S100G, FOXM1, SPINT2, RARA, TBX3, RUNX1, CDCA5, PAX6, FSCN1, SLC29A1, CTDSP2, MSI1, CA4, KLRG1, ATF3, PAX5, EPHA1,
KRT19, EPPK1, ITM2C, BMP7, FOXA2, ALPL, CXXC1, TBX4, HESX1, NPPC, FGFR3, PRSS8, EFNA3, SOX11, AHNAK, ARID3A, NOTCH1, DHRS3, CYP2S1, BMP4, CCNF, ESPN, CCNE1, SLC7A5, EOMES,
TP73, EFNA1, FLT1, TCF7L1, BCL6, OVOL2, HNF4A, TXNIP, DUSP6, E2F3, NOL3, DUSP5, CCND2, CTBP2, BST2, NR1D1, GAL, GDF3, CYP26A1, LAMA5, TRIB3, RCC2, CRMP1, PLK1, SMAD3,
LGALS12, CITED2, TUBB2B, TERT, VEGFA, SNAI1, CEBPB, LRAT, RAP1GAP, ANK1, TAGLN, CELSR3, OSER1, FOXA1, PITX1, ZIC5, NR3C1, SOCS3, SEPHS1, CRABP2, NFE2L3, JPH3, KLF2, HYAL1, CSTB,
FOXC1, OVOL1, LFNG, TFEB, SGK3, HMGA2, AXIN2, TCF7, TGFBI, FST, KLF10, FZD5, CREB3L1, AGRN, CXCL10, GABRB3, FOXC2, ACTA1, PDE4A, DUSP9, USP44, NFATC4, PODXL

Transcription factor: FOXH1 (forkhead box H1)
